insulin receptor binding (GO:0005158)
Homo sapiens, miEAA, GO Annotations indirect mature

microRNAs (637):
hsa-miR-345-3p, hsa-miR-223-3p, hsa-miR-6716-3p, hsa-miR-4524b-5p, hsa-miR-4500, hsa-miR-548f-5p, hsa-miR-518a-5p, hsa-miR-548bb-3p, hsa-miR-7847-3p, hsa-miR-1228-3p, hsa-miR-588, hsa-miR-26b-5p, hsa-miR-3689a-3p, hsa-miR-8060, hsa-miR-548ac, hsa-miR-148a-3p, hsa-miR-342-3p, hsa-miR-4728-5p, hsa-miR-6821-3p, hsa-miR-5582-5p, hsa-miR-4501, hsa-miR-628-5p, hsa-miR-128-3p, hsa-miR-3941, hsa-miR-26a-5p,
hsa-miR-6758-5p, hsa-miR-301a-5p, hsa-miR-6884-3p, hsa-miR-6516-5p, hsa-miR-597-5p, hsa-miR-5586-3p, hsa-miR-612, hsa-miR-33a-3p, hsa-miR-4659a-3p, hsa-miR-3646, hsa-miR-4456, hsa-miR-548d-3p, hsa-miR-664a-5p, hsa-miR-145-5p, hsa-miR-3913-5p, hsa-miR-4306, hsa-miR-331-3p, hsa-miR-301a-3p, hsa-miR-4732-5p, hsa-miR-4795-5p, hsa-miR-5681a, hsa-miR-4429, hsa-miR-6740-5p, hsa-miR-4762-5p, hsa-miR-4307,
hsa-miR-520h, hsa-miR-152-3p, hsa-miR-7106-5p, hsa-miR-190a-5p, hsa-miR-6880-5p, hsa-miR-199b-5p, hsa-miR-380-3p, hsa-miR-5010-5p, hsa-miR-3913-3p, hsa-miR-1910-3p, hsa-miR-6888-5p, hsa-miR-1271-5p, hsa-miR-3162-3p, hsa-miR-527, hsa-miR-5003-3p, hsa-miR-4670-3p, hsa-miR-196a-5p, hsa-miR-6771-3p, hsa-miR-3144-3p, hsa-miR-218-1-3p, hsa-miR-3173-3p, hsa-miR-6513-5p, hsa-miR-221-3p, hsa-miR-548az-3p, hsa-miR-6514-5p,
hsa-miR-574-5p, hsa-miR-665, hsa-miR-6078, hsa-miR-4433a-3p, hsa-miR-4659b-3p, hsa-miR-384, hsa-miR-141-3p, hsa-miR-6849-3p, hsa-miR-185-5p, hsa-miR-488-5p, hsa-miR-885-3p, hsa-miR-487a-3p, hsa-miR-5194, hsa-miR-4310, hsa-miR-7162-3p, hsa-miR-508-5p, hsa-miR-1275, hsa-miR-4295, hsa-miR-6088, hsa-miR-92a-3p, hsa-miR-4755-3p, hsa-miR-3616-5p, hsa-miR-136-5p, hsa-miR-5698, hsa-miR-7703,
hsa-miR-3127-3p, hsa-let-7c-5p, hsa-miR-6127, hsa-miR-944, hsa-miR-15a-5p, hsa-miR-635, hsa-miR-1277-5p, hsa-miR-4477a, hsa-miR-507, hsa-miR-3140-3p, hsa-miR-192-5p, hsa-miR-6780a-5p, hsa-miR-7158-3p, hsa-miR-30b-3p, hsa-miR-548u, hsa-miR-3924, hsa-miR-200c-3p, hsa-miR-95-3p, hsa-miR-548ay-3p, hsa-miR-193b-3p, hsa-miR-6862-3p, hsa-miR-6852-5p, hsa-miR-760, hsa-miR-6817-3p, hsa-miR-450a-2-3p,
hsa-miR-4665-5p, hsa-miR-103a-3p, hsa-miR-7161-3p, hsa-miR-301b-5p, hsa-miR-6084, hsa-miR-15b-5p, hsa-miR-30c-1-3p, hsa-miR-99a-5p, hsa-miR-129-5p, hsa-miR-3929, hsa-miR-155-5p, hsa-miR-522-3p, hsa-miR-640, hsa-miR-8085, hsa-miR-1343-3p, hsa-miR-18b-5p, hsa-miR-6873-3p, hsa-miR-2682-5p, hsa-miR-320b, hsa-miR-133a-3p, hsa-miR-744-5p, hsa-miR-877-5p, hsa-miR-376a-3p, hsa-miR-1245a, hsa-miR-6847-3p,
hsa-miR-195-5p, hsa-miR-4526, hsa-miR-764, hsa-miR-4659a-5p, hsa-miR-15b-3p, hsa-miR-4777-3p, hsa-miR-513b-3p, hsa-miR-548at-5p, hsa-miR-432-5p, hsa-miR-140-5p, hsa-miR-577, hsa-miR-3927-3p, hsa-miR-454-3p, hsa-miR-6502-3p, hsa-miR-7161-5p, hsa-miR-107, hsa-miR-4659b-5p, hsa-miR-7853-5p, hsa-miR-5189-5p, hsa-miR-520a-3p, hsa-miR-7110-3p, hsa-miR-3606-3p, hsa-miR-520b-3p, hsa-miR-100-5p, hsa-miR-485-5p,
hsa-miR-6851-5p, hsa-miR-138-5p, hsa-miR-4433a-5p, hsa-miR-5006-5p, hsa-miR-548aa, hsa-miR-545-3p, hsa-miR-3666, hsa-miR-3064-3p, hsa-miR-6832-3p, hsa-miR-4641, hsa-miR-548c-3p, hsa-miR-320a-3p, hsa-miR-939-3p, hsa-miR-542-3p, hsa-miR-6779-5p, hsa-miR-6873-5p, hsa-miR-548a-3p, hsa-miR-421, hsa-miR-1285-3p, hsa-miR-6811-3p, hsa-miR-4729, hsa-miR-4701-5p, hsa-miR-450b-5p, hsa-miR-887-5p, hsa-miR-6870-3p,
hsa-miR-625-5p, hsa-miR-146a-3p, hsa-miR-219a-1-3p, hsa-miR-4789-5p, hsa-miR-1294, hsa-miR-7-1-3p, hsa-miR-513a-3p, hsa-miR-505-3p, hsa-miR-4794, hsa-miR-466, hsa-miR-1273h-5p, hsa-miR-6507-5p, hsa-miR-362-3p, hsa-miR-502-5p, hsa-miR-7-5p, hsa-miR-130b-3p, hsa-miR-3919, hsa-miR-363-5p, hsa-miR-5001-3p, hsa-miR-1253, hsa-miR-548e-3p, hsa-miR-376c-3p, hsa-miR-7978, hsa-miR-1827, hsa-miR-8071,
hsa-miR-664b-3p, hsa-miR-520c-3p, hsa-miR-6884-5p, hsa-miR-6784-3p, hsa-miR-4768-3p, hsa-miR-302c-3p, hsa-miR-135a-5p, hsa-miR-4662a-5p, hsa-miR-652-3p, hsa-miR-125a-5p, hsa-miR-6727-5p, hsa-miR-4655-5p, hsa-miR-548at-3p, hsa-miR-3187-5p, hsa-miR-942-5p, hsa-miR-1185-1-3p, hsa-let-7a-2-3p, hsa-miR-302d-3p, hsa-miR-6083, hsa-miR-4793-5p, hsa-miR-3658, hsa-miR-10b-5p, hsa-miR-663b, hsa-miR-206, hsa-miR-186-3p,
hsa-miR-6859-5p, hsa-miR-6785-5p, hsa-miR-4524b-3p, hsa-miR-150-3p, hsa-miR-6799-5p, hsa-miR-4273, hsa-miR-504-5p, hsa-miR-483-3p, hsa-miR-218-5p, hsa-miR-3180-5p, hsa-miR-4786-5p, hsa-miR-5003-5p, hsa-miR-525-5p, hsa-miR-615-5p, hsa-miR-6124, hsa-miR-8073, hsa-miR-539-5p, hsa-miR-548f-3p, hsa-miR-503-5p, hsa-miR-603, hsa-miR-217-5p, hsa-miR-149-3p, hsa-miR-6765-5p, hsa-miR-519b-3p, hsa-miR-30c-5p,
hsa-miR-93-5p, hsa-miR-6860, hsa-miR-4653-3p, hsa-miR-520d-3p, hsa-miR-10b-3p, hsa-miR-181b-5p, hsa-miR-98-5p, hsa-miR-4723-5p, hsa-miR-548g-5p, hsa-miR-330-5p, hsa-miR-101-5p, hsa-miR-8084, hsa-miR-28-5p, hsa-miR-4535, hsa-let-7i-5p, hsa-miR-203b-3p, hsa-miR-9-3p, hsa-miR-6808-5p, hsa-miR-646, hsa-miR-33a-5p, hsa-miR-6730-3p, hsa-miR-6086, hsa-miR-544a, hsa-miR-412-3p, hsa-miR-187-5p,
hsa-miR-199a-3p, hsa-miR-4680-5p, hsa-miR-5587-3p, hsa-miR-3120-3p, hsa-miR-766-3p, hsa-miR-6719-3p, hsa-miR-32-3p, hsa-miR-19b-2-5p, hsa-miR-3679-3p, hsa-miR-548ah-5p, hsa-miR-27b-3p, hsa-miR-4727-5p, hsa-miR-378a-5p, hsa-miR-6794-3p, hsa-miR-6840-5p, hsa-miR-492, hsa-miR-4728-3p, hsa-miR-4676-3p, hsa-miR-548z, hsa-miR-16-5p, hsa-let-7d-5p, hsa-miR-8485, hsa-miR-4644, hsa-miR-4800-5p, hsa-miR-221-5p,
hsa-let-7g-5p, hsa-miR-6861-3p, hsa-miR-6881-5p, hsa-miR-1305, hsa-miR-301b-3p, hsa-miR-520e-3p, hsa-miR-29b-3p, hsa-miR-4521, hsa-miR-6826-5p, hsa-miR-1914-3p, hsa-miR-4511, hsa-let-7f-2-3p, hsa-miR-519a-3p, hsa-miR-4508, hsa-miR-372-3p, hsa-miR-3689c, hsa-miR-30a-5p, hsa-miR-1185-2-3p, hsa-miR-452-5p, hsa-miR-5007-5p, hsa-miR-223-5p, hsa-miR-125b-5p, hsa-miR-519c-3p, hsa-miR-6893-5p, hsa-let-7g-3p,
hsa-miR-4678, hsa-miR-6760-5p, hsa-miR-6875-3p, hsa-miR-211-3p, hsa-miR-6883-5p, hsa-miR-1224-3p, hsa-miR-6739-3p, hsa-miR-573, hsa-miR-7109-5p, hsa-miR-4433b-3p, hsa-miR-3689d, hsa-miR-374b-5p, hsa-miR-200a-3p, hsa-miR-4653-5p, hsa-miR-4779, hsa-miR-99b-5p, hsa-miR-3938, hsa-miR-548q, hsa-miR-4317, hsa-miR-6499-3p, hsa-miR-197-3p, hsa-miR-548as-3p, hsa-miR-6802-3p, hsa-miR-23b-3p, hsa-miR-5580-3p,
hsa-miR-548ar-3p, hsa-miR-940, hsa-miR-4485-5p, hsa-miR-592, hsa-miR-548e-5p, hsa-miR-214-5p, hsa-miR-7157-5p, hsa-miR-580-3p, hsa-miR-6856-5p, hsa-miR-224-3p, hsa-let-7b-5p, hsa-miR-4525, hsa-miR-3617-3p, hsa-miR-4539, hsa-miR-3156-5p, hsa-miR-6745, hsa-miR-1-3p, hsa-miR-125a-3p, hsa-miR-548h-3p, hsa-miR-6832-5p, hsa-miR-6867-5p, hsa-miR-3609, hsa-miR-3613-3p, hsa-miR-19a-5p, hsa-miR-520a-5p,
hsa-miR-548az-5p, hsa-miR-455-5p, hsa-miR-3163, hsa-miR-567, hsa-let-7a-5p, hsa-miR-183-5p, hsa-miR-4534, hsa-miR-339-3p, hsa-miR-548v, hsa-miR-29a-3p, hsa-miR-924, hsa-miR-377-3p, hsa-miR-4715-3p, hsa-miR-433-5p, hsa-miR-6512-3p, hsa-miR-4649-3p, hsa-miR-3972, hsa-miR-182-5p, hsa-miR-4260, hsa-miR-744-3p, hsa-miR-320d, hsa-miR-8055, hsa-miR-302e, hsa-miR-6807-5p, hsa-miR-3916,
hsa-miR-190a-3p, hsa-miR-6790-3p, hsa-miR-6729-3p, hsa-miR-455-3p, hsa-miR-6720-5p, hsa-miR-181a-5p, hsa-miR-3175, hsa-miR-6831-5p, hsa-miR-4668-5p, hsa-miR-3122, hsa-miR-122-5p, hsa-miR-4753-3p, hsa-miR-19a-3p, hsa-miR-6870-5p, hsa-miR-1202, hsa-miR-629-3p, hsa-miR-6762-3p, hsa-miR-7856-5p, hsa-miR-7159-5p, hsa-miR-340-5p, hsa-miR-3622a-3p, hsa-miR-6783-3p, hsa-miR-125b-1-3p, hsa-miR-6134, hsa-miR-28-3p,
hsa-miR-4524a-5p, hsa-miR-302a-3p, hsa-miR-518c-5p, hsa-miR-6824-3p, hsa-miR-1915-5p, hsa-miR-8082, hsa-miR-675-3p, hsa-miR-1468-3p, hsa-miR-548ap-3p, hsa-miR-6803-5p, hsa-miR-3191-5p, hsa-miR-3974, hsa-miR-6775-5p, hsa-miR-139-5p, hsa-miR-659-5p, hsa-miR-7111-5p, hsa-miR-329-3p, hsa-miR-6742-3p, hsa-miR-125b-2-3p, hsa-miR-21-5p, hsa-miR-186-5p, hsa-miR-5090, hsa-miR-383-5p, hsa-miR-449c-5p, hsa-miR-892c-3p,
hsa-miR-1225-5p, hsa-miR-6793-3p, hsa-miR-548t-3p, hsa-miR-6804-5p, hsa-miR-6763-3p, hsa-miR-6074, hsa-miR-4770, hsa-miR-7156-5p, hsa-miR-23a-3p, hsa-miR-7151-5p, hsa-miR-143-3p, hsa-miR-126-3p, hsa-miR-6778-3p, hsa-miR-3133, hsa-miR-6891-5p, hsa-miR-122b-3p, hsa-miR-579-3p, hsa-miR-3200-3p, hsa-miR-6133, hsa-miR-429, hsa-miR-448, hsa-miR-520g-3p, hsa-miR-548t-5p, hsa-miR-424-5p, hsa-miR-4793-3p,
hsa-miR-21-3p, hsa-miR-4428, hsa-miR-5011-5p, hsa-miR-34b-5p, hsa-miR-105-5p, hsa-miR-124-3p, hsa-miR-18a-5p, hsa-miR-133b, hsa-miR-34a-3p, hsa-miR-3660, hsa-miR-383-3p, hsa-miR-5572, hsa-miR-571, hsa-miR-7855-5p, hsa-miR-410-3p, hsa-miR-6721-5p, hsa-miR-3680-3p, hsa-miR-6130, hsa-miR-4738-3p, hsa-miR-224-5p, hsa-miR-10a-5p, hsa-miR-3662, hsa-miR-4639-3p, hsa-miR-10a-3p, hsa-miR-18a-3p,
hsa-let-7f-5p, hsa-miR-3065-5p, hsa-miR-497-5p, hsa-miR-3921, hsa-miR-3200-5p, hsa-miR-130b-5p, hsa-miR-19b-3p, hsa-miR-6129, hsa-miR-759, hsa-miR-3934-5p, hsa-miR-4448, hsa-miR-885-5p, hsa-miR-130a-3p, hsa-let-7e-5p, hsa-miR-4683, hsa-miR-190b-5p, hsa-miR-338-3p, hsa-miR-3125, hsa-miR-191-5p, hsa-miR-576-5p, hsa-miR-511-3p, hsa-miR-8079, hsa-miR-3148, hsa-miR-6788-5p, hsa-miR-4707-5p,
hsa-miR-4643, hsa-miR-4478, hsa-miR-6738-3p, hsa-miR-4708-5p, hsa-miR-215-5p, hsa-miR-222-3p, hsa-miR-96-5p, hsa-miR-34a-5p, hsa-miR-484, hsa-miR-489-3p, hsa-miR-320c, hsa-miR-4299, hsa-miR-203a-3p, hsa-miR-6774-5p, hsa-miR-6770-5p, hsa-miR-3197, hsa-miR-494-3p, hsa-miR-570-3p, hsa-miR-4504, hsa-miR-27a-3p, hsa-miR-2467-3p, hsa-miR-373-3p, hsa-miR-548x-5p, hsa-miR-377-5p, hsa-miR-551b-5p,
hsa-miR-7160-5p, hsa-miR-7977, hsa-miR-5582-3p, hsa-miR-6885-3p, hsa-miR-4510, hsa-miR-150-5p, hsa-miR-6514-3p, hsa-miR-450a-1-3p, hsa-miR-615-3p, hsa-miR-202-3p, hsa-miR-335-5p, hsa-miR-504-3p, hsa-miR-583, hsa-miR-6840-3p, hsa-miR-19b-1-5p, hsa-miR-4789-3p, hsa-miR-6756-3p, hsa-miR-655-5p, hsa-miR-4711-3p, hsa-miR-664a-3p, hsa-miR-4284, hsa-miR-497-3p, hsa-miR-297, hsa-miR-378a-3p, hsa-miR-4710,
hsa-miR-4433b-5p, hsa-miR-630, hsa-miR-548n, hsa-miR-375-3p, hsa-miR-194-5p, hsa-miR-6764-3p, hsa-miR-1226-3p, hsa-miR-4252, hsa-miR-6731-5p, hsa-miR-548aj-5p, hsa-miR-6511a-5p, hsa-miR-486-5p, hsa-miR-24-3p, hsa-miR-4662a-3p, hsa-miR-3935, hsa-miR-365a-3p, hsa-miR-298, hsa-miR-3689b-3p, hsa-miR-302b-3p, hsa-miR-299-3p, hsa-miR-6838-5p, hsa-miR-200b-3p, hsa-miR-6751-5p, hsa-miR-548aw, hsa-miR-513c-3p,
hsa-miR-4311, hsa-miR-4423-3p, hsa-miR-557, hsa-miR-3124-3p, hsa-miR-302a-5p, hsa-miR-6738-5p, hsa-miR-5696, hsa-miR-30c-2-3p, hsa-miR-4458, hsa-miR-4480, hsa-miR-144-3p, hsa-miR-30b-5p
